# 16484296-Table3

Organism: Homo sapiens
Source: Harmonizome dataset GeneSigDB Published Gene Signatures
Set type: PubMedID
Association: gene-PubMedID associations by PubMedID of publication reporting gene signature
Measurement: association by data aggregation

Genes (18):
ABCA1 APOL2 PPP2CA PLA2G4B PLA2G6 SBF1 PIGF FADS2 CROT PPARA ECHS1 PTGES2 PLD2 ACAT2 PC PAFAH1B1 PIGB HMGCS1

Study: PMID:16484296
Link: http://genesigdb.org/genesigdb/signaturedetail.jsp?signatureId=16484296-Table3
